Neural cells, Ear
Mus musculus, singleCellBase

Subtypes: Neurons; Neurons_glia cells; Neural precursors
Papers: Defective Tmprss3-Associated Hair Cell Degeneration in Inner Ear Organoids
Tissue: Ear

Markers, PMID 31204303 (4):
- Ngfr (nerve growth factor receptor (TNFR superfamily, member 16))
- Nm1
- Rtn1 (reticulon 1)
- Tubb3 (tubulin, beta 3 class III)

Markers, PMID 31204303 (3):
Slc6a13, Gfap, Slc7a11

Markers, PMID 31204303 (1):
- Hes5 (hes family bHLH transcription factor 5)
